Organism: Rattus norvegicus
Source: Rat Genome Database disease ontology annotations
Evidence codes: ISO sequence orthology

Genes annotated directly (4):
- Casq2 (calsequestrin 2): ISO from ClinVar PMID:23861362
- Col4a1 (collagen type IV alpha 1 chain): ISO from ClinVar PMID:25741868
- Nppb (natriuretic peptide B): ISO PMID:23373852
- Ryr1 (ryanodine receptor 1): ISO from ClinVar PMID:25741868

Disease: Vasovagal Syncope
Loss of consciousness due to a reduction in blood pressure that is associated with an increase in vagal tone and peripheral vasodilation.
Identifier: DOID:9008830
Synonyms: cerebral syncope; Cerebral Syncopes; Malignant Neurocardiogenic Syncope; Malignant Neurocardiogenic Syncopes; Neurally Mediated Faint; Neurally Mediated Faints
Parent terms: is a Syncope; is a Orthostatic Intolerance
